GOBP_LYMPHOCYTE_DIFFERENTIATION
Homo sapiens, MSigDB 2026.2.Hs, GO biological process

lymphocyte differentiation

Exact source: GO:0030098

Members (357):
TOP2B, PCK1, MDK, LEP, BRD2, TNFSF8, ZAP70, RORA, CD3D, ZFP36L1, PSMA2, SART1, POU2AF1, PHF14, CD2, STAT4, BRD4, RORC, AIRE, PRR7, TLR9, IL11RA, MALT1, BMI1, IL6ST,
IRF4, CRACR2A, PTK2B, OPA1, ITGA4, LEPR, RASGRP1, ATP7A, INHBA, BTNL3, ICOSLG, ARID1A, SOCS3, HDAC4, SOX13, JMJD1C, PIK3R1, KIT, IKZF1, CR1, CDH17, SYK, IL23A, KAT2A, PSMB3,
LAG3, FNIP1, CD1D, GPS2, TAOK3, GAS6, IKZF3, IRF8, SMARCD3, IGHM, EP300, HDAC9, PTCRA, TBK1, TNFSF9, NFAM1, ZBTB7B, AMBRA1, SMAD7, CCR6, XRCC6, PDP2, PSMB9, LYL1, MSH2,
CR2, CCL19, JUNB, JAK3, TMEM98, IL1B, SMARCD1, STAT5A, THEMIS, ITK, DCAF1, ZC3H8, ZBTB35, ID2, ZFP36L2, ITGB1, PTPN2, CD27, PIK3CD, SPINK5, IL12RB1, PRKCZ, EZH2, IL12B, CTLA4,
MYB, IL7R, IL18R1, NCAPH, PRELID1, FANCA, PSMB2, CDKN2A, AQP8, ACTL6A, CD8A, PSMB10, IL18RAP, METTL14, RHOA, HMGB1, BATF, XBP1, LY6D, PSMB4, CCR2, BCL6, MFNG, HDAC5, LMBR1L,
IL1A, SMC2, SMARCE1, RAG2, FLT3LG, SLC25A5, IL4I1, PSMA5, TRAF3IP2, NFKBID, BLNK, KAT7, IL40, ACTL6B, ANXA1, IL36B, ACTB, VCAM1, PTPRJ, SOCS5, IRF1, PTGER4, CD4, GLI3, LY9,
IHH, CAMK4, ZBTB7A, KAT5, SHH, ABL1, SMARCA4, ZBTB16, MS4A1, VSIR, IL2, INHA, AP3B1, IL6, TGFB1, SH3RF1, NOTCH2, IL7, FCRL3, AXL, LOXL3, ADGRG3, ADAM8, GPR65, CLPTM1,
IRF2BP2, ZMIZ1, RARA, FADD, LRRC8A, SMARCA2, RC3H1, CD46, CD28, RUNX1, SLAMF1, LFNG, MR1, RAG1, SLC4A2, SPI1, SMARCD2, SCART1, METTL3, PRKDC, IL6R, CD3G, RHOH, PTPN22, SYVN1,
PHF10, FOXP3, PIK3R6, GPHRA, SOCS1, DLL4, NCKAP1L, SPN, RIPK3, CD79B, PSMA3, PSMA6, FCGR2B, DOCK10, RSAD2, ZBTB46, IL27, MIR21, TPD52, RUNX3, TNFSF4, STAT3, ATF2, ZNF683, SFRP1,
BMP4, TBX21, CCR7, ZC3H12A, PRDM16, HHEX, DUSP10, CLCF1, TNFSF18, IL4, NFKBIZ, TGFBR2, LEF1, FOXJ1, PSMA1, BRD7, ADAM17, PRDM1, PCID2, MTOR, IFNB1, ICOS, PTPRC, NLRP3, PBRM1,
SEMA4A, AICDA, CEBPG, ARID2, DOCK11, YY1, PSG9, NKAP, SOD1, SLAMF8, USP44, CBFB, GATA3, DDRGK1, PLCG2, PSMB8, TESPA1, RC3H2, INPP5D, LILRB2, GPR183, NFE2L2, FOXP1, CFB, DLL1,
KMT2A, VNN1, ARID1B, FLT3, ZBTB1, ST3GAL1, PAX5, SLAMF6, IL2RA, IFNA2, CD74, IL2RG, ADAM10, NFIL3, MIR30B, SLC39A7, TMEM131L, HLA-DRA, KLF6, CD79A, RELB, NFATC3, SMC4, KLHL25, SMARCC1,
PSMB11, BTK, KCNK18, CRTAM, PIK3R2, BTNL8, IL18, IL10, LAPTM5, DNAJB9, JAK1, PSMA7, PSMB1, PNP, SOX4, ZFPM1, CD86, HLA-DRB1, MMP14, IL11, KLRC1, LGALS1, IL23R, MEN1, NHEJ1,
FOXO3, TNFSF13B, GPHRB, JAG2, CD3E, LCK, PIK3R3, CHD7, CD69, GLI2, CD80, TCF7, LIG4, SMARCB1, PBX1, SOX12, IL21, IFNL1, HLA-G, SMARCC2, PSMA4, FOXN1, ATM, TOX, SPIB,
LILRB4, RABL3, CTSL, ENTPD7, ASCL2, TCF3, EOMES
